microRNA set: roof of mouth development (GO:0060021)
Species: Mus musculus
Database: miEAA, GO Annotations indirect mature

microRNAs (173):
mmu-let-7b-5p, mmu-miR-106a-5p, mmu-miR-106b-5p, mmu-miR-1187, mmu-miR-1192, mmu-miR-1195, mmu-miR-1198-5p, mmu-miR-1199-5p, mmu-miR-122-5p, mmu-miR-124-3p, mmu-miR-125b-5p, mmu-miR-1264-3p, mmu-miR-126a-5p, mmu-miR-129-5p, mmu-miR-130a-3p, mmu-miR-130b-3p, mmu-miR-133a-3p, mmu-miR-134-5p, mmu-miR-136-5p, mmu-miR-137-3p, mmu-miR-140-5p, mmu-miR-141-3p, mmu-miR-142a-5p, mmu-miR-149-5p, mmu-miR-150-5p,
mmu-miR-153-3p, mmu-miR-154-5p, mmu-miR-155-5p, mmu-miR-15a-5p, mmu-miR-17-5p, mmu-miR-181a-5p, mmu-miR-181b-5p, mmu-miR-181c-5p, mmu-miR-181d-5p, mmu-miR-183-5p, mmu-miR-185-5p, mmu-miR-186-5p, mmu-miR-1894-3p, mmu-miR-1912-3p, mmu-miR-1927, mmu-miR-1930-5p, mmu-miR-1943-5p, mmu-miR-1950, mmu-miR-1958, mmu-miR-196a-5p, mmu-miR-196b-5p, mmu-miR-1970, mmu-miR-19a-3p, mmu-miR-1a-3p, mmu-miR-1b-5p,
mmu-miR-200a-3p, mmu-miR-203-3p, mmu-miR-204-5p, mmu-miR-206-3p, mmu-miR-20a-5p, mmu-miR-20b-5p, mmu-miR-210-3p, mmu-miR-211-5p, mmu-miR-219a-5p, mmu-miR-21a-5p, mmu-miR-223-3p, mmu-miR-24-3p, mmu-miR-26a-5p, mmu-miR-27a-3p, mmu-miR-27a-5p, mmu-miR-27b-3p, mmu-miR-297a-5p, mmu-miR-297b-3p, mmu-miR-297b-5p, mmu-miR-297c-5p, mmu-miR-29a-3p, mmu-miR-29b-3p, mmu-miR-29c-3p, mmu-miR-301b-3p, mmu-miR-3059-5p,
mmu-miR-3064-5p, mmu-miR-3065-5p, mmu-miR-3069-3p, mmu-miR-3085-3p, mmu-miR-3089-5p, mmu-miR-3095-3p, mmu-miR-3097-3p, mmu-miR-30a-5p, mmu-miR-30c-5p, mmu-miR-30e-5p, mmu-miR-324-3p, mmu-miR-326-3p, mmu-miR-327, mmu-miR-329-3p, mmu-miR-330-5p, mmu-miR-337-3p, mmu-miR-340-5p, mmu-miR-343, mmu-miR-344d-3p, mmu-miR-344e-3p, mmu-miR-3473a, mmu-miR-34a-5p, mmu-miR-34b-5p, mmu-miR-362-3p, mmu-miR-362-5p,
mmu-miR-363-3p, mmu-miR-369-3p, mmu-miR-370-3p, mmu-miR-374b-5p, mmu-miR-377-3p, mmu-miR-378a-3p, mmu-miR-3963, mmu-miR-410-3p, mmu-miR-425-5p, mmu-miR-448-5p, mmu-miR-452-3p, mmu-miR-466a-3p, mmu-miR-466a-5p, mmu-miR-466b-3p, mmu-miR-466c-3p, mmu-miR-466d-3p, mmu-miR-466d-5p, mmu-miR-466e-3p, mmu-miR-466e-5p, mmu-miR-466f-3p, mmu-miR-466h-5p, mmu-miR-466i-3p, mmu-miR-466i-5p, mmu-miR-466j, mmu-miR-466k,
mmu-miR-466l-3p, mmu-miR-466l-5p, mmu-miR-466m-3p, mmu-miR-466m-5p, mmu-miR-466n-3p, mmu-miR-466n-5p, mmu-miR-466o-3p, mmu-miR-466p-3p, mmu-miR-466p-5p, mmu-miR-466q, mmu-miR-467f, mmu-miR-467g, mmu-miR-470-5p, mmu-miR-495-3p, mmu-miR-501-5p, mmu-miR-503-5p, mmu-miR-5101, mmu-miR-511-3p, mmu-miR-541-5p, mmu-miR-599, mmu-miR-669a-3-3p, mmu-miR-669a-3p, mmu-miR-669c-3p, mmu-miR-669f-3p, mmu-miR-669m-3p,
mmu-miR-669m-5p, mmu-miR-669o-3p, mmu-miR-686, mmu-miR-687, mmu-miR-691, mmu-miR-692, mmu-miR-693-3p, mmu-miR-694, mmu-miR-695, mmu-miR-717, mmu-miR-721, mmu-miR-741-3p, mmu-miR-758-3p, mmu-miR-760-3p, mmu-miR-7b-5p, mmu-miR-875-3p, mmu-miR-875-5p, mmu-miR-882, mmu-miR-883b-5p, mmu-miR-9-5p, mmu-miR-92a-3p, mmu-miR-93-5p, mmu-miR-96-5p
